# negative regulation of autophagy (GO:0010507)

Organism: Saccharomyces cerevisiae
Source: YeastEnrichr library GO Biological Process 2018
Set type: genes annotated to a Gene Ontology biological process

Genes (14):
AIM25 GTR1 GTR2 KSP1 PCL5 PHO23 PHO80 PHO85 RPH1 SIC1 SPT10 TOR1 TOR2 XRN1
